Organism: Mus musculus
Source: Enrichr library MGI Mammalian Phenotype 2017
Set type: genes associated with a phenotype

Genes (17):
Psme3, Mpo, Jdp2, Akna, Fut2, Csf2, Ccr5, Plau, Ccr1, Clec4n, Ptx3, Tnf, Git2, Camp, Aire, Cers3, Il6

Gene set: MP:0005399 increased susceptibility to fungal infection
